Organism: Gallus gallus
Source: Gene Ontology annotations
Aspect: biological process
Evidence codes: IEA electronic annotation; ISS sequence or structural similarity

Genes annotated directly (2):
- ZFP36L2 (ZFP36 like 2 zinc finger CCCH-type): involved in, IEA
- TGFB2 (transforming growth factor beta 2): involved in, IEA; ISS

GO term: somatic stem cell division
The self-renewing division of a somatic stem cell, a stem cell that can give rise to cell types of the body other than those of the germ-line.
Identifier: GO:0048103
Synonyms: somatic stem cell renewal
Parent terms: is a stem cell division
